Organism: Mus musculus
Source: Enrichr library TargetScan microRNA 2017
Set type: predicted targets of a microRNA
Resource: http://www.targetscan.org/

Genes (701):
Glce, Sh3tc2, Nbea, Tlx1, Pcdha12, Ppp2r5c, Pdss2, Abtb3, Prr29, Trim67, Grm7, Dennd1b, Shpk, Prkca, Abhd13, Gng2, DHRS12, Nrep, Mmgt1, Pcdha9, Ankrd28, Cald1, Gns, Asb7, Dmtn,
Lmbr1l, Gal3st3, EIF2S3, Gm39501, Samd12, Xpnpep1, Nisch, Ccdc92, Pex26, POM121C, Pax2, Ablim1, Fnbp1, Mylk2, Bmp8b, Spata2, Erp44, Cntfr, Park7, Itgav, Tafa5, Gadd45a, Cacna1h, Smim12, Camk2b,
Piezo2, Acvr1, Zfp512, Usp2, 6430548M08Rik, Anapc16, Pom121, Adgrl3, Slc12a5, Gsk3b, Fam217b, Atp2b4, Pltp, Hes2, Sestd1, Tmem127, Tada1, Adnp2, Ppp1r16b, Matn4, Capzb, Arsg, Shisal1, Trmt61a, Fbxl20,
Eeig1, Ctcfl, Kcnj12, Slc25a36, Stc2, Gas2l1, Tfap2b, P2rx6, Lmnb2, Prdm12, Syt2, Frzb, Unc13b, Cdca7l, Chd3, Bnip3, Arhgef9, Rap1gap2, Aqp1, Egfl8, Matcap1, Rgs7bp, Phc3, Rph3al, Mknk1,
Tns4, Rnf4, Ttbk1, Gpr26, Tspan9, Atp11a, RPS10-NUDT3, L2hgdh, Polr3d, Mafg, Ubr4, Fbxl7, Ggps1, Zbtb4, Txnrd1, Lzts3, Tmem143, Vstm2l, Dlg3, Ssbp4, Msrb1, Leprot, Tanc1, Snx8, Siah3,
Prkcb, Spon1, Bcl2l13, Cadm1, Cdc14a, Hemk1, Dlx4, Ints6, Slc16a1, Unc5d, Gas7, Rasl10b, Chsy1, Nanos1, Map4, Cadm4, Capn6, Asic1, Col5a1, Adcyap1r1, Unkl, Fbxw11, Sort1, Bag5, Wasf3,
Wars1, Best1, Smurf1, Ahcyl2, Rrp15, Kcne1, Tyw5, Slc7a1, Slc7a3, Tbr1, Azin2, Mapk8ip2, Msantd2, Tmem65, Ackr4, TP63, Rapgef5, Pold4, Cep104, Txnrd3, Zscan22, Trim58, Syp, Pcdh17, Nol10, Csrp1,
Ccl8, Gm2a, Dact3, Tgm4, Tob2, Tmem106a, Csmd2, Fam20a, Gemin5, Eif4g3, Lipg, Cntn2, Bag4, Rreb1, Msi2, Klf8, Ly6d, Ezh1, TMEM110-MUSTN1, Ado, Galnt2, Inpp5k, Eif5a, Apbb1, Sntb2,
Slc16a10, Emp2, Ctsb, Adarb2, Mtor, Pde1a, Plekhf1, Ubxn10, Ddah1, Nrxn2, Thsd7a, Sobp, Awat2, N4bp3, Katnb1, Neurod2, Myo6, Gipr, Acod1, Ttyh3, Strip2, Pip4k2a, Ash1l, Atg10, Kctd2,
Gpr180, Spsb3, Bcl2l11, Scnn1a, Celf2, Zfp580, Ywhag, Tmc8, Gdf6, Tnfrsf19, Slc35d2, Nucks1, Bach2, Nav3, Fhip2b, Slc38a7, Ncln, Aqp4, Klf13, Hdlbp, Vdr, Ankrd49, Tmprss5, Pkhd1, Ntn1,
Cyp2u1, Srgap1, Ssh1, Ank1, Cdh6, Wnt7b, Slc16a7, Pcdha6, Sox12, KIAA1522, Drp2, Adamts17, Trim3, Nlgn2, Ptpru, Bpnt2, Tlnrd1, Prl3b1, Prpf40b, Dyrk1a, Engase, Vsx2, Tprg1, Pdlim7, Vipr1,
Slc11a2, Tmem245, Cacna1c, Dnmt3b, Tmem150c, Nfix, Limd2, Rhob, Acvr1b, Clic4, KRTAP10-2, Avp, Erg, Slc6a9, Bach1, Fbxl16, Itk, Gxylt1, Klf3, CCDC74B, Csdc2, Plekha8, Map6d1, Wwc2, Taok3,
Gna12, Pcdha8, Szrd1, Sptbn1, Gdap2, Tmem202, Dido1, Ppm1g, Dgkg, Fam89b, Bcl11b, ZNF646, Mras, Rffl, Kcnc1, Rab35, Pym1, Ptpn1, Col4a4, Jph3, Dcc, Man1a, Maml1, Gdf9, Pou2f2,
Syngr2, Man2a2, Ca10, Cd99l2, C1ORF127, Abtb2, Ppp2r2c, Atg14, Nes, Mfrp, Tmem123, Prrt1, Jrk, Pcdha3, Setd5, Wdr37, Sec31b, Celf3, Wnt4, Rassf8, Septin5, Srsf10, Nfatc4, Cdc25a, Atp5if1,
Rimkla, Cilp, Ccdc71l, Lpp, C15ORF38-AP3S2, Acvr2b, Fut4, Tmem220, Ltc4s, Pla2g6, Egr4, Emx2, Fam131a, Cdnf, Epb41l1, Pcdha10, Rybp, Xiap, Rrp7a, Ptgis, Cdk5r1, Adcy1, Abca4, Eif4b, Wnt6,
Gins4, E2f1, Dlx1, Crhr2, Atg16l1, Sacs, Rxra, C19ORF44, Nadk, Gnao1, Insyn2a, Pik3c2b, Pkdrej, C10ORF62, Zbtb43, Dctn3, Sp2, Atp6v1e1, Anxa11, Tdg, Cdk5r2, Thrap3, Actr1a, Celf5, Cemip2,
Klf11, Grem2, Mcc, Sema4g, CCDC140, Mustn1, Trim36, Lhx2, Hpn, Wdfy3, Col24a1, Map3k13, Prr7, Nktr, METTL2A, Atp6v0a1, Txndc5, Tspan4, Scarf2, En1, Nudt3, Pcdha11, Zfp652, Edem1, Ebf4,
Slc9a1, Srcin1, Dpy19l1, Tubb1, Mb21d2, Mad2l1, Ets2, Klk6, Clstn1, Setd2, Dnajc8, Tmx2, Derl3, Rcbtb1, Syt6, Bhmt2, Sall3, Zfhx3, Frem2, Cerk, Rnf7, Slc20a2, Fcgr2b, Sdk1, Ankrd52,
Rai14, C22ORF46, Satb2, Kcnn3, Ccndbp1, Kremen1, Pcdha7, Kank1, POLR2J3, Pabpc4l, Map3k11, Naa25, Zfp629, Pcdha5, Atp5f1d, Hbp1, Kctd12, Kmt5a, Extl3, Vwa8, Cdh24, Tmem156, Mon1b, Pdk1, Mknk2,
Klf4, Clu, Atp1b2, Scfd2, Fam163a, Fam43b, Ablim2, Fam219b, Atg7, Clip3, Zfp655, CCL21, Mafb, Nrg2, Il6ra, Limk1, Ccdc6, Jag2, Slc30a7, C11ORF91, Otp, METTL2B, ZNF648, Efnb2, Bmp8a,
Preb, Ky, Amotl2, Zdhhc3, Sik3, Kank2, Pcdha4, C1ORF116, Eya4, Smtn, Zfp385b, Pfn2, Tmem86a, Akain1, Slc60a1, Dennd4b, Peg10, Pip5k1a, Tfr2, Sanbr, Ankrd34c, Atg9a, Hcn2, Appbp2, Mucl3,
Pgap3, Plxna1, Pcdhac1, Sp100, Ptgr3, Srm, Pls1, Tmem229b, Sema4d, Nfat5, Plin1, Trak1, Celsr1, Rnf44, Mn1, Magix, Tssk6, Cd44, Tstd2, Nxph4, Il17a, Sys1, Dpy19l3, C6ORF106, Pde1b,
Tnf, Treml4, Ube2o, Mpp3, Klhl31, Thap3, Kcnj4, Pfkm, Zbtb44, Tnfaip1, Zbtb9, Dpp9, Reep5, Pcdhac2, Tgfb2, C9ORF66, Tpi1, Nckap5l, Pkig, Pip4k2c, Tmem63b, Dlg4, Sh3pxd2b, Mab21l3, Svep1,
Arhgef15, Cxcr1, Tbc1d20, Parp3, Mfap3, Shank2, Mgll, Cyp26b1, Chdh, Spock1, Ankrd13b, Fam234b, Arid5b, Fam124a, Sv2b, Islr2, Spire1, Pcdha1, KIAA0040, Swap70, Mapk9, Timp2, Lsamp, Cdx2, Hmgb3,
Strn4, Letmd1, Npnt, Dcaf7, Poglut1, Hs6st2, Coxfa4l2, Srrm3, Vangl1, Uap1l1, Apod, C17ORF102, Plek, Hectd3, Nsmce3, Wbp1l, Itpk1, Fam219a, Traf1, Ap3s2, Arid1b, Phf21b, Tbc1d30, Gk5, Dnmt1,
Ly6g5c, Cnksr3, Tead3, Bcl7a, Tnfsf15, C7ORF49, Trpm8, Shox2, Armc1, Ark2c, Scn5a, Cln6, Fosb, Epb41l4b, Esrrg, Akr1b10, KRTAP10-9, Eif4e3, Ankdd1a, Amdhd1, Ormdl3, Dmwd, Usp10, Gprin1, Tln1,
Slc22a23, Dstyk, Prr15l, Muc20, Stx18, Pcdh1, Bace1, Kmt5c, Ttpa, Cmtm5, Itgb4, Zmiz2, Ldlrad2, Itga3, Sox3, Itpkb, C1ORF21, Kazn, Itih5, Nefh, Ovol1, Hs1bp3, Usp30, Fbxo45, Agfg1,
Chtf8, Tmprss11f, Vsnl1, Cep250, Mkrn1, Tmcc3, Ccdc74a, Nr3c2, Mcur1, Stum, Mmp15, Pcdha2, Eid2, Foxp3, Hoxb5, Cmip, Mob3c, Rhoc, Fancd2os, Slc35d1, Anpep, Helz, Ston1, Agap2, Slc44a5

Gene list: mmu-miR-5132
